Disease: Trichorhinophalangeal Syndrome
Species: Homo sapiens
Database: Rat Genome Database disease ontology annotations
Identifier: DOID:9005517
Synonyms: trichorhinophalangeal syndromes
Parent terms: is a syndrome; is a osteochondrodysplasia
Child terms with annotated genes: trichorhinophalangeal syndrome type III (1); trichorhinophalangeal syndrome type I (1); trichorhinophalangeal syndrome type II (1)
Evidence codes: IAGP association of genotype and phenotype

Genes annotated directly (1):
- TRPS1 (transcriptional repressor GATA binding 1): IAGP from ClinVar; IAGP from ClinVar PMID:25741868
